Organism: Homo sapiens
Source: KEA3, PIPs library
Content: binding partners predicted by PIPs

Interacting proteins (58):
NR4A2, SHC3, RPS6KA3, RB1, NOS2, STAT5A, SMAD2, GRIN2D, NSUN2, GNAI3, SOS1, PRKAR1A, YWHAG, GIT2, DUSP6, WAS, CBLB, DUSP4, TXNRD1, GNAI2, PRKD1, DUSP1, GRIN2A, PDGFRB, JUN,
PI4KB, GIT1, DUSP10, GNA12, GSK3A, CBL, MKNK1, DBNL, HSF1, ADK, RASA3, GNA13, GAREM1, SSTR2, RPS6KA2, LYN, MAP2K2, MYCN, RNF113A, ARHGEF7, RAF1, EIF5B, PAK3, FASN, GNA15,
PARD6A, WASL, YWHAB, CTTN, CGA, CRCP, ADAP1, PDPK1

Kinase: GRK2 (G protein-coupled receptor kinase 2)
